Head and neck cancer metastatic
Homo sapiens, DisGeNET, all sources

UMLS: C0744619
Class: Neoplastic Process

Score below 0.1, mostly text-mined (12):
PDCD1, AREG, CTNNB1, EGFR, GLS, HSPD1, PIK3CA, PIK3CB, PIK3CD, PIK3CG, ESM1, LOXL4
